Gene set: L-kynurenine degradation
Species: Homo sapiens
Database: Harmonizome dataset HumanCyc Pathways
Description: The chemical reactions and pathways resulting in the breakdown of L-kynurenine, the L-enantiomer of the amino acid kynurenine (3-(2-aminobenzoyl)-alanine). (Gene Ontology, GO_0097053)
Link: http://humancyc.org/HUMAN/NEW-IMAGE?type=PATHWAY&object=PWY-6309
Set type: pathway
Association: protein-pathway associations from curated pathways
Measurement: association by literature curation

Genes (13):
AADAT, ACMSD, AFMID, DHTKD1, GOT2, HAAO, IDO1, IDO2, KMO, KYAT1, KYAT3, KYNU, TDO2
